Organism: Mus musculus
Source: Gene Ontology annotations
Aspect: biological process
Evidence codes: IBA biological aspect of ancestor; IEA electronic annotation; ISO sequence orthology

Genes annotated directly (3):
- Hnrnpa1 (heterogeneous nuclear ribonucleoprotein A1): involved in, IEA
- Acd (adrenocortical dysplasia): involved in, IBA; IEA; ISO
- Ten1 (TEN1 telomerase capping complex subunit): involved in, IBA; ISO

Genes annotated directly: involved in, ISO (5):
Pml, Pot1a, Pot1b, Tent4b, Tinf2

Genes annotated directly: involved in, IEA; ISO (12):
- Pif1 (PIF1 5'-to-3' DNA helicase)
- Trp53 (transformation related protein 53)
- Gnl3l (guanine nucleotide binding protein nucleolar 3 like)
- Terf1 (telomeric repeat binding factor 1)
- Terf2 (telomeric repeat binding factor 2)
- Stn1 (STN1, CST complex subunit)
- Ctc1
- Hnrnpu (heterogeneous nuclear ribonucleoprotein U)
- Dcp2 (decapping mRNA 2)
- Exosc10 (exosome component 10)
- Pinx1 (PIN2/TERF1 interacting, telomerase inhibitor 1)
- Nat10 (N-acetyltransferase 10)

GO term: negative regulation of telomere maintenance via telomerase
Any process that stops, prevents, or reduces the frequency, rate or extent of the addition of telomeric repeats by telomerase.
Identifier: GO:0032211
Synonyms: down regulation of telomere maintenance via telomerase activity; down-regulation of telomere maintenance via telomerase activity; downregulation of telomere maintenance via telomerase activity
Parent terms: is a regulation of telomere maintenance via telomerase; is a negative regulation of telomere maintenance via telomere lengthening; is a negative regulation of DNA biosynthetic process
Regulates: negatively regulates telomere maintenance via telomerase
